Organism: Rattus norvegicus
Source: Alliance of Genome Resources disease annotations
Evidence codes: IEA electronic annotation; IEP expression pattern; IMP mutant phenotype

Associated genes (29):
- Acta2 (actin alpha 2, smooth muscle): marker, IEP PMID:33179113
- Bax (BCL2 associated X, apoptosis regulator): marker, IEP PMID:33179113
- Cd209a (CD209a molecule): marker via orthology, IEA based on CD209 (Hsa)
- Cd209al1 (CD209a molecule like 1): marker via orthology, IEA based on CD209 (Hsa)
- Cd209al3 (CD209a molecule like 3): marker via orthology, IEA based on CD209 (Hsa)
- Cd209c (CD209c molecule): marker via orthology, IEA based on CD209 (Hsa)
- Cd209d (CD209d molecule): marker via orthology, IEA based on CD209 (Hsa)
- Cd209e (CD209e molecule): marker via orthology, IEA based on CD209 (Hsa)
- Cd209el1 (CD209e molecule like 1): marker via orthology, IEA based on CD209 (Hsa)
- Cd36 (CD36 molecule): marker via orthology, IEA based on CD36 (Hsa)
- Col1a1 (collagen type I alpha 1 chain): marker, IEP PMID:33179113
- Col3a1 (collagen type III alpha 1 chain): marker, IEP PMID:33179113
- Gapdh (glyceraldehyde-3-phosphate dehydrogenase): marker, IEP PMID:26823728
- Igf1 (insulin-like growth factor 1): marker via orthology, IEA based on IGF1 (Hsa)
- Il10 (interleukin 10): implicated via orthology, IEA based on IL10 (Hsa)
- Inhba (inhibin subunit beta A): marker, IEP PMID:33179113
- Lef1 (lymphoid enhancer binding factor 1): marker, IEP PMID:33179113
- Mir155 (microRNA 155): implicated, IMP PMID:31894293
- Mmp9 (matrix metallopeptidase 9): marker via orthology, IEA based on MMP9 (Hsa)
- RT1-B (RT1 class II, locus B): implicated via orthology, IEA based on HLA-DQB1 (Hsa)
- RT1-Ba (RT1 class II, locus Ba): implicated via orthology, IEA based on HLA-DQA1 (Hsa)
- RT1-Bb (RT1 class II, locus Bb): implicated via orthology, IEA based on HLA-DQB1 (Hsa)
- RT1-Db1 (RT1 class II, locus Db1): implicated via orthology, IEA based on HLA-DRB1 (Hsa)
- RT1-Db2 (RT1 class II, locus Db2): implicated via orthology, IEA based on HLA-DRB1 (Hsa)
- Snai1 (snail family transcriptional repressor 1): marker, IEP PMID:33179113
- Socs1 (suppressor of cytokine signaling 1): marker, IEP PMID:31894293
- Twist1 (twist family bHLH transcription factor 1): marker, IEP PMID:33179113
- Zeb1 (zinc finger E-box binding homeobox 1): marker, IEP PMID:33179113
- Zeb2 (zinc finger E-box binding homeobox 2): marker, IEP PMID:33179113

Further genes annotated to more specific terms (4):
- Gsn (gelsolin)
- Icam1 (intercellular adhesion molecule 1)
- Sele (selectin E)
- Vcam1 (vascular cell adhesion molecule 1)

Disease: rheumatic heart disease
A heart valve disease that is characterized by repeated inflammation with fibrinous repair caused by an autoimmune reaction to Group A beta-hemolytic streptococci (GAS) that results in valvular damage. The cardinal anatomic changes of the valve include leaflet thickening, commissural fusion, and shortening and thickening of the tendinous cords.
Identifier: DOID:0050827
Synonyms: Bouillaud's Disease; Bouillaud disease; Bouillauds Disease; rheumatic carditis; rheumatic heart diseases
Parent terms: is a rheumatic fever; is a heart valve disease
Child terms with annotated genes: rheumatic myocarditis (4)
